Organism: Xenopus laevis
Source: Alliance of Genome Resources disease annotations
Evidence codes: IEA electronic annotation

Associated genes (1):
- slc25a10.L (solute carrier family 25 member 10 L homeolog): implicated via orthology, IEA based on SLC25A10 (Hsa)

Disease: mitochondrial DNA depletion syndrome 19
A mitochondrial DNA depletion syndrome that has material basis in compound heterozygous mutation in the SLC25A10 gene on chromosome 17q25.3.
Identifier: DOID:0070450
Synonyms: MTDPS19; SLC25A10-RELATED CONDITION
Parent terms: is a autosomal recessive disease; is a mitochondrial DNA depletion syndrome
